Organism: Homo sapiens
Source: Rat Genome Database disease ontology annotations
Evidence codes: IAGP association of genotype and phenotype

Genes annotated directly (1):
- NF2 (NF2, moesin-ezrin-radixin like (MERLIN) tumor suppressor): IAGP from ClinVar PMID:27993330

Further genes annotated to more specific terms (1):
CHD6

Disease: spinal cord ependymoma
A high grade ependymoma that has material basis in cells linking the spinal cord central canal.
Identifier: DOID:5503
Synonyms: ependymal neoplasm of the spinal cord; Spinal ependymoma
Parent terms: is a spinal cord glioma; is a high grade ependymoma
Child terms with annotated genes: adult spinal cord ependymoma (1)
